brachydactyly
Rattus norvegicus, Rat Genome Database disease ontology annotations

A dysostosis characterized by short fingers and toes.

Identifier: DOID:0050581
Synonyms: brachydactylia; brachydactylias; brachydactylism
Parent terms: is a dysostosis; is a Congenital Limb Deformities
Child terms with annotated genes: acrocapitofemoral dysplasia (1); brachydactyly-syndactyly syndrome (1); fibular hypoplasia and complex brachydactyly (3); temtamy preaxial brachydactyly syndrome (1); multiple synostoses syndrome 1 (2); brachydactyly type A1 (4); brachydactyly type A2 (3); brachydactyly type A4 (1); brachydactyly type B1 (1); brachydactyly type C (1); brachydactyly type D (1); brachydactyly type B2 (1); hypertension and brachydactyly syndrome (1); metaphyseal dysplasia-maxillary hypoplasia-brachydactyly syndrome (1); chondrodysplasia with platyspondyly, distinctive brachydactyly, hydrocephaly, and microphthalmia (1); Brachydactyly, Type E (6); Digital Arthropathy-Brachydactyly, Familial (1); OSTEOCHONDRODYSPLASIA, BRACHYDACTYLY, AND OVERLAPPING MALFORMED DIGITS (1)
Evidence codes: ISO sequence orthology

Genes annotated directly (90):
- Donson (DNA replication fork stabilization factor DONSON): ISO from ClinVar PMID:25741868
- Ift43 (intraflagellar transport 43): ISO from ClinVar PMID:21378380
- Ttn (titin): ISO from ClinVar PMID:23396983
- Pde3a (phosphodiesterase 3A): ISO from ClinVar PMID:25961942
- Med12 (mediator complex subunit 12): ISO from ClinVar PMID:25741868
- Hdac4 (histone deacetylase 4): ISO from CTD PMID:20691407
- Dhtkd1 (dehydrogenase E1 and transketolase domain containing 1): ISO from ClinVar PMID:28492532
- Gdap1 (ganglioside-induced differentiation-associated-protein 1): ISO from ClinVar PMID:20232219
- Hdac8 (histone deacetylase 8): ISO from ClinVar PMID:21320778
- Rhoa (ras homolog family member A): ISO from ClinVar PMID:25741868
- Prx (periaxin): ISO from ClinVar PMID:25741868
- Gli3 (GLI family zinc finger 3): ISO from ClinVar PMID:20672375
- Wdr19 (WD repeat domain 19): ISO from ClinVar PMID:22019273
- Ctsk (cathepsin K): ISO from ClinVar PMID:10074491
- Mycn (MYCN proto-oncogene, bHLH transcription factor): ISO from ClinVar PMID:25741868
- Ihh (Indian hedgehog signaling molecule): ISO from ClinVar PMID:25741868
- Smad4 (SMAD family member 4): ISO from CTD PMID:22158539
- Fbn1 (fibrillin 1): ISO from ClinVar PMID:10647894
- Fbxw11 (F-box and WD repeat domain containing 11): ISO from ClinVar PMID:25741868
- Larp7 (La ribonucleoprotein 7, transcriptional regulator): ISO from ClinVar PMID:25741868
- Npr2 (natriuretic peptide receptor 2): ISO from ClinVar PMID:15146390
- Prmt7 (protein arginine methyltransferase 7): ISO from ClinVar PMID:25741868
- Pogz (pogo transposable element derived with ZNF domain): ISO from ClinVar PMID:21518873
- Dlg4 (discs large MAGUK scaffold protein 4): ISO from ClinVar PMID:25741868
- Clcn1 (chloride voltage-gated channel 1): ISO from ClinVar PMID:10430417
- Srcap (Snf2-related CREBBP activator protein): ISO from ClinVar PMID:23621943
- Aff4 (ALF transcription elongation factor 4): ISO from ClinVar PMID:25730767
- Dync2h1 (dynein cytoplasmic 2 heavy chain 1): ISO from ClinVar PMID:25741868
- Slc26a2 (solute carrier family 26 member 2): ISO PMID:21155763
- Wdr35 (WD repeat domain 35): ISO from ClinVar PMID:25741868
- Kdm5b (lysine demethylase 5B): ISO from ClinVar PMID:25741868
- Eln (elastin): ISO from ClinVar PMID:28492532
- Atm (ATM serine/threonine kinase): ISO from ClinVar PMID:10425038
- Gnas (GNAS complex locus): ISO from ClinVar PMID:10980525; ISO from CTD PMID:12719376
- Adnp (activity-dependent neuroprotector homeobox): ISO from ClinVar PMID:25741868
- Notch1 (notch receptor 1): ISO from ClinVar PMID:25741868
- Opa1 (OPA1, mitochondrial dynamin like GTPase): ISO from ClinVar PMID:25741868
- Dock7 (dedicator of cytokinesis 7): ISO from ClinVar PMID:25741868
- Crebbp (CREB binding lysine acetyltransferase): ISO from ClinVar PMID:25741868
- Sall1 (spalt-like transcription factor 1): ISO from ClinVar PMID:28492532
- Rere (arginine-glutamic acid dipeptide repeats): ISO from ClinVar PMID:25741868
- Fgfr3 (fibroblast growth factor receptor 3): ISO from ClinVar PMID:10053006
- Tlk2 (tousled-like kinase 2): ISO from ClinVar PMID:29861108
- Zfyve26 (zinc finger FYVE-type containing 26): ISO from ClinVar PMID:25741868
- Gjb2 (gap junction protein, beta 2): ISO from ClinVar PMID:10508996
- Wdr44 (WD repeat domain 44): ISO from ClinVar PMID:25741868
- C2cd3 (C2 domain containing 3 centriole elongation regulator): ISO from ClinVar PMID:25741868
- Fam177a1 (family with sequence similarity 177, member A1): ISO from ClinVar PMID:25741868
- Med25 (mediator complex subunit 25): ISO from ClinVar PMID:25741868
- Fbln5 (fibulin 5): ISO from ClinVar PMID:25741868
- Ltbp2 (latent transforming growth factor beta binding protein 2): ISO from ClinVar PMID:25741868
- Nipbl (NIPBL, cohesin loading factor): ISO from ClinVar PMID:25741868
- Ofd1 (Ofd1 centriole and centriolar satellite protein): ISO from ClinVar PMID:25741868
- Trps1 (transcriptional repressor GATA binding 1): ISO from ClinVar PMID:11112658
- Csnk2a1 (casein kinase 2 alpha 1): ISO from ClinVar PMID:27048600
- Trpv4 (transient receptor potential cation channel, subfamily V, member 4): ISO from ClinVar PMID:19232556
- Rybp (RING1 and YY1 binding protein): ISO from ClinVar PMID:25741868
- Hoxd13 (homeo box D13): ISO PMID:12649808
- Snx14 (sorting nexin 14): ISO from ClinVar PMID:25439728
- Sin3a (SIN3 transcription regulator family member A): ISO from ClinVar PMID:25741868
- Tspear (thrombospondin-type laminin G domain and EAR repeats): ISO from ClinVar PMID:24033266
- Tmem67 (transmembrane protein 67): ISO from ClinVar PMID:19466712
- Naglu (N-acetyl-alpha-glucosaminidase): ISO from ClinVar PMID:37091313
- Kmt2c (lysine methyltransferase 2C): ISO from ClinVar PMID:25741868
- Trip11 (thyroid hormone receptor interactor 11): ISO from ClinVar PMID:25741868
- Flnb (filamin B): ISO from ClinVar PMID:25741868
- Cacna1a (calcium voltage-gated channel subunit alpha1 A): ISO from ClinVar PMID:25741868
- Ecel1 (endothelin converting enzyme-like 1): ISO from ClinVar PMID:23261301
- Kcnc3 (potassium voltage-gated channel subfamily C member 3): ISO from ClinVar PMID:35169784
- Ptch1 (patched 1): ISO from ClinVar PMID:25637381
- Pygm (glycogen phosphorylase, muscle associated): ISO from ClinVar PMID:16199547
- Sh3tc2 (SH3 domain and tetratricopeptide repeats 2): ISO from ClinVar PMID:25741868
- Mecp2 (methyl CpG binding protein 2): ISO from ClinVar PMID:25741868
- Sox9 (SRY-box transcription factor 9): ISO from ClinVar PMID:25741868
- Sbf1 (SET binding factor 1): ISO from ClinVar PMID:37091313
- Nxn (nucleoredoxin): ISO from ClinVar PMID:25741868
- Trio (trio Rho guanine nucleotide exchange factor): ISO from ClinVar PMID:25741868
- Gdf5 (growth differentiation factor 5): ISO from ClinVar PMID:12121354
- Atxn7 (ataxin 7): ISO from ClinVar PMID:37091313
- Atrx (ATRX, chromatin remodeler): ISO from ClinVar PMID:10995512; ISO PMID:23892236
- Igf1r (insulin-like growth factor 1 receptor): ISO from ClinVar PMID:25741868
- Kmt2d (lysine methyltransferase 2D): ISO from ClinVar PMID:22126750
- Scn8a (sodium voltage-gated channel alpha subunit 8): ISO from ClinVar PMID:25741868
- Scaper (S-phase cyclin A-associated protein in the ER): ISO from ClinVar PMID:25741868
- Bmpr1b (bone morphogenetic protein receptor type 1B): ISO from ClinVar PMID:22374147
- Col6a3 (collagen type VI alpha 3 chain): ISO from ClinVar PMID:28492532
- Pten (phosphatase and tensin homolog): ISO from ClinVar PMID:25741868
- Adamts17 (ADAM metallopeptidase with thrombospondin type 1 motif, 17): ISO from ClinVar PMID:25741868
- Ttr (transthyretin): ISO from ClinVar PMID:25741868
- Kmt2a (lysine methyltransferase 2A): ISO from ClinVar PMID:22795537

Genes annotated directly: ISO from ClinVar (12):
Ankrd11, Arid1a, Bcor, Ints1, Kcnk3, Mbd5, Mef2c, Mtor, Naa15, Pou3f2, Rbpj, Ror2

Further genes annotated to more specific terms (11):
Shh, Bmp2, Chsy1, Runx2, Pthlh, Rad51, Nog, Pth1r, Hdac6, Chst11, Ank2
